# 10445855-Figure3

Organism: Homo sapiens
Source: Enrichr library GeneSigDB
Set type: gene signatures transcribed from tables of published papers
Resource: https://pubmed.ncbi.nlm.nih.gov/22110038/

Genes (103):
- ABCC5 (ATP binding cassette subfamily C member 5)
- UBE3A (ubiquitin protein ligase E3A)
- NRG1 (neuregulin 1)
- PLA2G2A (phospholipase A2 group IIA)
- MXD4 (MAX dimerization protein 4)
- HOXA5 (homeobox A5)
- EZR (ezrin)
- TIMP2 (TIMP metallopeptidase inhibitor 2)
- S100B (S100 calcium binding protein B)
- TGFBR3 (transforming growth factor beta receptor 3)
- PTPN2 (protein tyrosine phosphatase non-receptor type 2)
- MUC1 (mucin 1, cell surface associated)
- PPP2R2C (protein phosphatase 2 regulatory subunit Bgamma)
- ATF2 (activating transcription factor 2)
- NME1 (NME/NM23 nucleoside diphosphate kinase 1)
- TUBB3 (tubulin beta 3 class III)
- NFIA (nuclear factor I A)
- TEK (TEK receptor tyrosine kinase)
- ELF1 (E74 like ETS transcription factor 1)
- ADCY4 (adenylate cyclase 4)
- PCGF2 (polycomb group ring finger 2)
- DES (desmin)
- RDX (radixin)
- ACTG1 (actin gamma 1)
- ATF1 (activating transcription factor 1)
- ANG (angiogenin)
- ITGA6 (integrin subunit alpha 6)
- IL7R (interleukin 7 receptor)
- XBP1 (X-box binding protein 1)
- ANXA11 (annexin A11)
- SOX9 (SRY-box transcription factor 9)
- SOX4 (SRY-box transcription factor 4)
- CTSD (cathepsin D)
- TIMP3 (TIMP metallopeptidase inhibitor 3)
- AC087623.1
- STAT1 (signal transducer and activator of transcription 1)
- SYK (spleen associated tyrosine kinase)
- ECE1 (endothelin converting enzyme 1)
- FLT1 (fms related receptor tyrosine kinase 1)
- TGFB2 (transforming growth factor beta 2)
- HBG1 (hemoglobin subunit gamma 1)
- TSPAN31 (tetraspanin 31)
- GSTP1 (glutathione S-transferase pi 1)
- THBS1 (thrombospondin 1)
- CD69 (CD69 molecule)
- BTF3 (basic transcription factor 3)
- TFRC (transferrin receptor)
- ENPP2 (ectonucleotide pyrophosphatase/phosphodiesterase 2)
- FGFR2 (fibroblast growth factor receptor 2)
- FOS (Fos proto-oncogene, AP-1 transcription factor subunit)
- TFAP2A (transcription factor AP-2 alpha)
- ANXA7 (annexin A7)
- SELL (selectin L)
- CRABP2 (cellular retinoic acid binding protein 2)
- GNRH1 (gonadotropin releasing hormone 1)
- TP53 (tumor protein p53)
- MARK3 (microtubule affinity regulating kinase 3)
- CTSB (cathepsin B)
- TNS2 (tensin 2)
- JUNB (JunB proto-oncogene, AP-1 transcription factor subunit)
- CD3E (CD3 epsilon subunit of T-cell receptor complex)
- PRDX2 (peroxiredoxin 2)
- RYK (receptor like tyrosine kinase)
- EDNRB (endothelin receptor type B)
- TLK2 (tousled like kinase 2)
- ACVRL1 (activin A receptor like type 1)
- GATA3 (GATA binding protein 3)
- PF4 (platelet factor 4)
- CSF1R (colony stimulating factor 1 receptor)
- MMP11 (matrix metallopeptidase 11)
- IL2RG (interleukin 2 receptor subunit gamma)
- CNBP (CCHC-type zinc finger nucleic acid binding protein)
- AXL (AXL receptor tyrosine kinase)
- SRF (serum response factor)
- FOXO1 (forkhead box O1)
- ETV5 (ETS variant transcription factor 5)
- TNFAIP3 (TNF alpha induced protein 3)
- IGF2 (insulin like growth factor 2)
- SHC1 (SHC adaptor protein 1)
- PCNA (proliferating cell nuclear antigen)
- MYB (MYB proto-oncogene, transcription factor)
- CSNK2B (casein kinase 2 beta)
- CD2 (CD2 molecule)
- EFNA1 (ephrin A1)
- PPP1CA (protein phosphatase 1 catalytic subunit alpha)
- TNXB (tenascin XB)
- GAPDH (glyceraldehyde-3-phosphate dehydrogenase)
- CD44 (CD44 molecule (IN blood group))
- PLAT (plasminogen activator, tissue type)
- MLXIPL (MLX interacting protein like)
- CSF2RB (colony stimulating factor 2 receptor subunit beta)
- CREM (cAMP responsive element modulator)
- MYBL2 (MYB proto-oncogene like 2)
- TIMP1 (TIMP metallopeptidase inhibitor 1)
- STRBP (spermatid perinuclear RNA binding protein)
- GATA1 (GATA binding protein 1)
- DDT (D-dopachrome tautomerase)
- JUND (JunD proto-oncogene, AP-1 transcription factor subunit)
- TLN1 (talin 1)
- GZMH (granzyme H)
- SPI1 (Spi-1 proto-oncogene)
- DSG1 (desmoglein 1)
- ITGB2 (integrin subunit beta 2)

Study: PMID:10445855
